positive regulation of microtubule polymerization
Mus musculus, miEAA, miRPathDB GO Biological process mature

microRNAs (2):
- mmu-miR-142a-5p
- mmu-miR-186-5p
